# fatty acyl-CoA reductase 1 deficiency

Organism: Homo sapiens
Source: GenCC gene-disease validity submissions

Genes (1):
- FAR1 (fatty acyl-CoA reductase 1): moderate (autosomal recessive, Ambry Genetics); moderate (autosomal recessive, ClinGen) PMID:15220348 PMID:24108123; strong (autosomal recessive, Labcorp Genetics (formerly Invitae)) PMID:25439727 PMID:28097321; supportive (autosomal recessive, Orphanet) PMID:25439727; 2 more

Identifier: MONDO:0014510
